Organism: Canis lupus familiaris
Source: Gene Ontology annotations
Aspect: molecular function
Evidence codes: IBA biological aspect of ancestor; IEA electronic annotation

Genes annotated directly (5):
- MTHFD2L (methylenetetrahydrofolate dehydrogenase (NADP+ dependent) 2 like): enables, IEA; IBA
- MTHFD1: enables, IEA; IBA
- A0A8I3MZN5: enables, IEA
- MTHFD2: enables, IEA; IBA
- A0A8I3SBH2: enables, IBA; IEA

GO term: methenyltetrahydrofolate cyclohydrolase activity
Catalysis of the reaction: 5,10-methenyltetrahydrofolate + H2O = 10-formyltetrahydrofolate.
Identifier: GO:0004477
Synonyms: 5,10-methenyl-THF cyclohydrolase activity
Parent terms: is a cyclohydrolase activity
